Bifid Nose with or without Anorectal and Renal Anomalies
Homo sapiens, Rat Genome Database disease ontology annotations

Identifier: DOID:9000566
Synonyms: BNAR; BNAR SYNDROME
Parent terms: is a rectal disease; is a kidney disease
Evidence codes: EXP inferred from experiment; IAGP association of genotype and phenotype

Genes annotated directly (1):
- FREM1 (FRAS1 related extracellular matrix 1): EXP from CTD PMID:23221805; IAGP from ClinVar; IAGP from OMIM; 5 more
